GO term: apolipoprotein A-I receptor activity
Species: Bos taurus
Database: Gene Ontology annotations
Description: Combining with an apolipoprotein A-I receptor ligand and transmitting the signal from one side of the membrane to the other to initiate a change in cell activity.
Identifier: GO:0034188
Parent terms: is a transmembrane signaling receptor activity; is a apolipoprotein receptor activity
Aspect: molecular function
Evidence codes: IEA electronic annotation

Genes annotated directly (2):
- ABCA1 (ATP binding cassette subfamily A member 1): enables, IEA
- ABCA7 (ATP binding cassette subfamily A member 7): enables, IEA
